GO term: atrioventricular valve morphogenesis
Species: Mus musculus
Database: Gene Ontology annotations
Description: The process in which the structure of the atrioventricular valve is generated and organized.
Identifier: GO:0003181
Synonyms: AV valve morphogenesis
Parent terms: is a heart valve morphogenesis; part of atrioventricular valve development
Child terms with annotated genes: mitral valve morphogenesis (15); tricuspid valve morphogenesis (8); atrioventricular valve formation (9)
Aspect: biological process
Evidence codes: IEA electronic annotation; IGI genetic interaction; IMP mutant phenotype; TAS traceable author statement

Genes annotated directly (16):
- Tgfb2 (transforming growth factor, beta 2): involved in, IMP PMID:9217007
- Mdm2 (MDM2 proto-oncogene): acts upstream of or within, IGI with Mdm4 PMID:22821713 | involved in, IEA
- Mdm4 (MDM4 regulator of p53): acts upstream of or within, IGI with Mdm2 PMID:22821713 | involved in, IEA
- Tgfbr2 (transforming growth factor, beta receptor II): involved in, IMP PMID:20652948
- Acvr1 (activin A receptor, type 1): involved in, IMP PMID:16140292
- Ccn1 (cellular communication network factor 1): acts upstream of or within, IMP PMID:17023674
- Slit3 (slit guidance ligand 3): involved in, IMP PMID:25691540
- Gata4 (GATA binding protein 4): acts upstream of or within, IGI with Tbx5 PMID:19084512 | involved in, TAS PMID:14614148
- Tbx5 (T-box 5): acts upstream of or within, IGI with Gata4 PMID:19084512
- Zfpm2 (zinc finger protein, multitype 2): involved in, TAS PMID:14614148
- Hey1 (hairy/enhancer-of-split related with YRPW motif 1): involved in, IGI with Heyl PMID:17303760; IEA
- Zfpm1 (zinc finger protein, multitype 1): involved in, IMP PMID:14614148
- Hey2 (hairy/enhancer-of-split related with YRPW motif 2): involved in, IEA
- Heyl (hairy/enhancer-of-split related with YRPW motif-like): involved in, IGI with UniProtKB:Q9WV93 PMID:17303760; IEA
- Notch1 (notch 1): involved in, IMP PMID:14701881; IMP PMID:21266778
- Bmp2 (bone morphogenetic protein 2): acts upstream of or within, IMP PMID:16314491

Shown not to apply (1):
- Bmpr2 (bone morphogenetic protein receptor type 2)

Further genes annotated to more specific terms (12):
- Adamts19 (ADAM metallopeptidase with thrombospondin type 1 motif 19)
- Axin2 (axin 2)
- Bmpr1a (bone morphogenetic protein receptor, type 1A)
- Bmpr2 (bone morphogenetic protein receptor type 2)
- Dchs1 (dachsous cadherin related 1)
- Efna1 (ephrin A1)
- Naglu (alpha-N-acetylglucosaminidase (Sanfilippo disease IIIB))
- Olfm1 (olfactomedin 1)
- Smad4 (SMAD family member 4)
- Smad6 (SMAD family member 6)
- Sox4 (SRY (sex determining region Y)-box 4)
- Twist1 (twist basic helix-loop-helix transcription factor 1)
